Organism: Homo sapiens
Source: Enrichr library lncHUB lncRNA Co-Expression
Set type: genes whose expression correlates most with the named gene across public RNA-seq samples
Resource: https://amp.pharm.mssm.edu/lnchub/

Genes (100):
ACO2, ACSBG1, AMPD3, ANKRD9, ARL6, ATP6AP2, ATP6V0A4, ATP6V0C, ATP6V0D2, ATP6V1A, ATP6V1B1, ATP6V1D, ATP6V1G3, AVPR1A, BSND, C3orf18, CA12, CLCNKB, CLDN8, CLN8, CLNK, CNTNAP5, CR1L, DAB2IP, DEFB1,
DGLUCY, DMRT2, DNASE1, DUSP15, ERP27, EVI5L, FGF9, FOXI1, FOXI2, GABARAPL1, GALNT17, GNA11, GPRC6A, HAGHL, HCN2, HEPACAM2, HSD11B2, IDH3A, INSYN1, KATNAL2, KIF13B, KIF21A, KLHL3, KLK15, KRTAP5-3,
KRTAP5-8, LAMB4, LOC107983987, LRIT3, LRRC14B, MUC20, MYO1H, NNT, ODAD3, OGDHL, OR1L8, PACRG, PLA2G4F, PLCG2, PLEKHB2, PLEKHD1, PLLP, PRKAG2, PTGER3, PVALB, PXK, RCAN2, RHBG, RTP2, SCIN,
SLC25A4, SLC39A13, SLC43A2, SLC4A1, SMIM34, SMIM5, STAP1, SYNGR3, SYT17, TANGO2, TBC1D1, TBC1D14, TBC1D24, TFCP2L1, THSD7A, TIMD4, TMEM116, TMEM129, TMEM213, TMEM255A, TMEM38A, TMEM61, TRIM50, TSPAN5, UBE2QL1

Set: INSYN1-AS1
